Organism: Homo sapiens
Source: MSigDB C2, Enrichment Map gene sets

Genes (7):
AKAP8 PRKACG PRKAG1 CCNB1 PPP2CA DDX5 CDK1

Pathway: BIOCARTA_AKAP95_PATHWAY
